# egl-27

Organism: Caenorhabditis elegans
Source: WormEnrichr library Gene Interaction Hubs BioGRID 2018
Set type: interaction partners of the named gene

Genes (9):
- lin-45 (Raf homolog serine/threonine-protein kinase)
- let-60 (Ras protein let-60)
- vab-1 (Ephrin receptor 1)
- efl-1 (E2F/DP family winged-helix DNA-binding domain-containing protein)
- lin-12 (lin-12/Notch intracellular domain)
- sel-12 (Presenilin sel-12)
- glp-1 (glp-1/Notch intracellular domain)
- mig-2 (Ras-related C3 botulinum toxin substrate 1;Signal recognition particle protein)
- ark-1 (Ack-related non-receptor tyrosine kinase)
